# Influenza A virus (A/California/04/2009(H1N1)) matrix protein 2 (gene: M2)

Organism: Homo sapiens
Source: Enrichr library Virus-Host PPI P-HIPSTer 2020
Set type: human proteins that interact, or are predicted to interact, with a virus or viral protein
Resource: http://phipster.org/

Genes (30):
- FN1 (fibronectin 1)
- UQCR10 (ubiquinol-cytochrome c reductase, complex III subunit X)
- STMN4 (stathmin 4)
- UBC (ubiquitin C)
- EZR (ezrin)
- APP (amyloid beta precursor protein)
- CTNNB1 (catenin beta 1)
- ACTG1 (actin gamma 1)
- SUMO2 (small ubiquitin like modifier 2)
- ING5 (inhibitor of growth family member 5)
- STK3 (serine/threonine kinase 3)
- CDK2 (cyclin dependent kinase 2)
- HSPA4 (heat shock protein family A (Hsp70) member 4)
- MAX (MYC associated transcriptional regulator X)
- EGFR (epidermal growth factor receptor)
- ACTB (actin beta)
- MSN (moesin)
- VARS1 (valyl-tRNA synthetase 1)
- STAT1 (signal transducer and activator of transcription 1)
- ING3 (inhibitor of growth family member 3)
- BAG3 (BAG cochaperone 3)
- GMIP (GEM interacting protein)
- STAT3 (signal transducer and activator of transcription 3)
- ACTA1 (actin alpha 1, skeletal muscle)
- APOE (apolipoprotein E)
- ESR1 (estrogen receptor 1)
- ING2 (inhibitor of growth family member 2)
- EP300 (EP300 lysine acetyltransferase)
- COQ7 (coenzyme Q7, hydroxylase)
- RCOR1 (REST corepressor 1)
